Organism: Mus musculus
Source: Rat Genome Database disease ontology annotations
Further genes annotated only to more specific terms: 679
Evidence codes: IMP mutant phenotype; ISO sequence orthology

Genes annotated directly (20):
- Irf6 (interferon regulatory factor 6): ISO PMID:12219090; ISO from CTD PMID:17041601
- Hapln1 (hyaluronan and proteoglycan link protein 1): ISO from CTD PMID:9988279
- Chuk (conserved helix-loop-helix ubiquitous kinase): ISO from CTD PMID:10195895
- Hoxd12 (homeobox D12): ISO from CTD PMID:19108020
- Bmpr1b (bone morphogenetic protein receptor, type 1B): ISO PMID:14523231
- Fgfr2 (fibroblast growth factor receptor 2): ISO from CTD PMID:10631169
- Trp63 (transformation related protein 63): ISO from CTD PMID:10227294; ISO PMID:20410354
- Tbx3 (T-box 3): ISO from CTD PMID:9207801
- Sall1 (spalt like transcription factor 1): ISO from CTD PMID:16088922
- Gpc6 (glypican 6): ISO from CTD PMID:19481194
- Col11a2 (collagen, type XI, alpha 2): ISO from CTD PMID:16637051
- Mir17hg (Mir17 host gene (non-protein coding)): ISO from CTD PMID:21892160
- Hoxd11 (homeobox D11): ISO from CTD PMID:7596412
- Sall4 (spalt like transcription factor 4): ISO from CTD PMID:30067223
- Tgfb2 (transforming growth factor, beta 2): ISO from CTD PMID:9217007
- Hoxa11 (homeobox A11): ISO from CTD PMID:7596412
- Bmp4 (bone morphogenetic protein 4): ISO PMID:17661743
- Cacna1c (calcium channel, voltage-dependent, L type, alpha 1C subunit): ISO from CTD PMID:15454078
- Hoxd13 (homeobox D13): ISO from CTD PMID:8620844
- Shh (sonic hedgehog signaling molecule): IMP PMID:15677727

Disease: Congenital Limb Deformities
Congenital structural deformities of the upper and lower extremities collectively or unspecified.
Identifier: DOID:9006294
Synonyms: Congenital Limb Deformity; Congenital limb malformation
Parent terms: is a Musculoskeletal Abnormalities
Child terms with annotated genes: brachydactyly (113); ADULT syndrome (1); rapadilino syndrome (1); Adams-Oliver syndrome (6); Robinow syndrome (10); Feingold syndrome (1); Yunis-Varon syndrome (2); fetal encasement syndrome (1); Weill-Marchesani syndrome 3 (1); hereditary sensory neuropathy type 1E (1); hypochondroplasia (1); Neu-Laxova syndrome 1 (2); Peters plus syndrome (1); congenital limbs-face contractures-hypotonia-developmental delay syndrome (2); acromesomelic dysplasia 3 (1); split hand-foot malformation (11); acromicric dysplasia (5); postaxial acrofacial dysostosis (1); Kaufman oculocerebrofacial syndrome (1); Weyers acrofacial dysostosis (2); syndromic microphthalmia 6 (1); CHILD syndrome (1); Abruzzo-Erickson syndrome (1); syndactyly (95); polydactyly (131); thanatophoric dysplasia (6); Proteus syndrome (2); VACTERL association (23); Cardioacrofacial Dysplasia (2); Intellectual Developmental Disorder with Dysmorphic Facies, Seizures, and Distal Limb Anomalies (1); ENDOVE SYNDROME, LIMB-BRAIN TYPE (1); Ectromelia (13); Radiohumeral Fusions with Other Skeletal and Craniofacial Anomalies (1); NEURODEVELOPMENTAL DISORDER WITH DYSMORPHIC FACIES AND DISTAL SKELETAL ANOMALIES (1); Metaphyseal Anadysplasia (2); CHITAYAT SYNDROME (1); Limb-Mammary Syndrome (1); NEURODEVELOPMENTAL, JAW, EYE, AND DIGITAL SYNDROME (1); Congenital Upper Extremity Deformities (94); Atelosteogenesis Type 3 (1); Penttinen-Aula Syndrome (1); Arachnodactyly (39); Brachymorphism-Onychodysplasia-Dysphalangism Syndrome (1); Megalodactyly (1); B-Cell Immunodeficiency, Distal Limb Anomalies, and Urogenital Malformations (2); Lower Extremity Deformities, Congenital (393); Split-Foot Malformation with Mesoaxial Polydactyly (1)
